ceh-19 (Homeobox protein ceh-19) (part 3 of 4)
Caenorhabditis elegans, TF2DNA, genes with a predicted binding site upstream

Predicted targets, continued:
lgc-7, irld-59, best-4, str-122, Y81G3A.2, cwp-1, nhx-3, ttr-40, F55G7.5, nduf-6, mpst-2, ZC412.3, unc-47, ttbk-8.2, trak-1, acr-8, cwf-19L1, F42H10.3, F28B3.1, mog-2, sax-3, ZK930.7, sds-22, Y71H2AM.14, inx-2,
F28A10.8, C38D9.13, cest-15, cwp-3, C28H8.8, cyp-13B1, K10H10.10, fbxa-218, exc-14, C04F12.16, Y71H2AR.2, srw-35, M28.2, fat-1, Y67A10A.15, twk-37, lab-1, W07B8.3, D2096.7, C54G4.3, sdz-3, col-37, F58E6.8, capg-2, herc-1,
cup-15, srw-29, T24D5.3, rpl-36, cepr-104.1, pes-2.1, F49C12.15, mrps-17, glb-21, fbxa-163, B0244.4, scl-13, picc-1, glr-8, K03B8.11, rpt-3, str-90, bgnt-1.2, K09F6.4, F55G7.1, rab-1, F26B1.8, F20G2.2, K09C4.5, glna-2,
pes-10, T02G5.15, mak-1, lurp-1, str-31, H08J19.1, nas-20, ZK994.1, F58E2.5, fbxb-58, lin-31, Y57G11C.30, T22E5.6, K04F10.2, cpt-3, Y38H6C.15, T22F7.1, T06G6.5, rskn-1, unc-30, F35C11.2, atg-7, C37A5.7, moma-1, ZK185.5,
spd-1, F41G3.6, his-19, fkh-5, F36G9.7, F55G11.6, gcp-2.3, mul-1, pbs-2, daf-8, F01D5.6, fbxa-143, K01A12.4, med-2, ostf-4, sike-1, R03E9.2, nhr-264, C10A4.9, F13H8.1, T03D8.6, nhr-263, mel-11, C13F10.6, C09B9.85,
Y25C1A.13, ZK177.3, C30E1.3, hpr-17, C33B4.5, prmt-4, ceh-7, wrb-1, rpn-11, nhr-211, dyf-7, rpc-25, B0393.7, K08D8.12, F16B12.4, F14D7.18, srx-4, 21ur-13395, F52B10.3, F08A7.1, C48B6.2, Y106G6E.4, far-4, srh-16, nhr-223,
srb-3, T10E9.2, srx-111, srw-91, F49B2.6, C41C4.9, srt-71, C24B5.4, clec-163, H03G16.1, acs-21, nhx-6, C17H12.8, car-1, Y62H9A.7, B0212.3, F02H6.71, F37B12.1, clc-21, F57C12.2, Y49F6B.12, psme-3, srd-54, srw-7, F53B7.4,
srh-290, blos-9, Y54G11A.17, F14B6.3, C35E7.5, hst-6, F46C3.2, T01D1.4, Y19D2B.2, sfrp-1, R53.4, C32E8.12, C36H8.1, Y73B6BL.37, spsp-1, alh-5, dex-1, kin-23, C03F11.4, C13A2.2, pgs-1, K08D9.9, C52B9.4, T10H4.4, Y54G2A.49,
F21C10.5, C31E10.6, gcc-2, fzr-1, F49E8.6, Y48A6B.8, C03G6.6, ZK185.2, trmt-10C.2, R09E10.6, gpa-9, exos-4.2, C01B9.1, ndub-6, cct-7, Y57A10C.10, F38G1.3, piga-1, sod-5, delm-2, parp-2, ints-5, Y34B4A.4, C08F8.3, gly-5,
gnrr-3, C06A1.7, slc-9B.2, bath-30, oac-48, srh-24, C14F11.4, smrc-1, C33F10.11, B0462.5, best-2, ent-6, srz-19, nssp-47, M110.10, trx-2, wdr-83, egl-23, F19G12.9, lys-7, clp-10, C10C5.4, srx-74, K08H2.4, fkb-4,
nspg-10, F23F12.12, C10C5.5, ZC168.2, T02H6.3, lido-11, F47B10.9, Y53F4B.27, mtr-4, ges-1, T03F6.7, vps-60, K11H3.4, skat-1, famk-1, C37A2.8, lbp-2, rnh-2, T25B9.11, dbd-11, F42A10.6, srh-292, F14H3.9, Y48G1BL.7, nuo-1,
rpt-2, srv-6, C17B7.9, ccep-290, W10G6.1, srh-61, T24A6.2, nhr-237, srh-283, srd-30, T23B7.2, C06A5.2, str-160, T22C1.12, hlh-6, Y73F8A.12, ztf-28, irld-11, Y69H2.15, rocf-1, M28.4, srh-187, F10E7.9, him-4, pcp-5,
cid-1, hst-2, D1025.11, cpx-2, pacs-1, srh-183, Y75D11A.6, nhr-221, E04F6.8, urb-1, exos-9, snfc-5, Y39B6A.43, B0228.1, crn-3, Y57G11C.20, C11E4.8, dap-3, B0244.15, T21E8.4, C35D10.5, R07A4.2, R13H9.6, srr-2, sel-15,
R05D7.7, spe-29, K10B2.4, Y73F8A.10, mig-22, taf-11.2, str-41, eif-2Bdelta, C06A8.6, oac-24, ZK673.5, B0464.6, gst-30, T26E3.6, gck-1, fut-5, str-94, msrp-6, affl-1, F26F12.8, clc-19, nspa-8, sdz-36, nfya-2, W02B3.3,
Y5F2A.3, K08E5.6, C08G5.1, fbxb-18, Y119C1B.3, R12B2.2, nlp-32, clec-53, abt-2, lgc-5, H37A05.2, pigg-1, C50F4.12, Y106G6D.2, mrps-11, R10A10.1, R05D7.3, C32E12.1, B0524.6, cah-2, C54G4.7, ttr-5, dnj-21, slrp-1, srh-41,
toe-4, ndua-5, srx-46, srh-245, C08F11.13, str-5, srh-49, pdi-6, mcm-6, lron-14, cwf-19L2, F26F4.8, ngat-1, K08F9.4, ddx-23, K02A2.1, ZK1058.9, W05B5.1, C16A3.5, srh-44, zipt-13, lys-8, F38A6.4, mce-1, Y26D4A.21,
Y105C5B.18, C24F3.2, lido-14, Y75B7AR.1, coh-3, skpt-1, R07C12.3, C01F1.6, cld-9, srb-11, ima-3, F26A3.5, srsx-30, C09E7.10, sre-22, ctl-3, str-6, F47E1.1, F17H10.4, chil-18, sru-42, C05A2.4, npr-10, atg-4.1, ZC513.2,
pqn-2, msp-142, lmbr-1, Y105C5B.3, mltn-4, nhr-157, F46C3.6, F40E3.6, gldi-2, glb-13, C26F1.3, ubc-24, nhr-256, Y42H9AR.1, nas-39, srxa-4, aap-1, folr-1, W09B6.5, daam-1, B0395.3, T09F3.4, F08G12.5, ttr-10, tag-138,
srh-89, Y75B8A.18, Y26D4A.17, Y51H7C.3, C28C12.11, obr-2, K11H12.10, F46F5.14, F44A2.3, src-2, cec-4, nhr-78, fbxb-111, C53A5.9, srd-47, ugt-34, cpna-3, F28F9.3, B0361.11, mrp-3, lpr-2, sra-25, T26C12.3, ZC239.14, ZC449.7,
tsct-2, epg-8, sdz-21, B0272.3, spe-47, srbc-2, C41H7.9, nemt-1, eaf-1, slc-36.5, rom-3, C44B7.11, T03F7.5, klf-3, lips-10, egl-8, algn-3, drap-1, Y53H1C.3, ceh-32, W10G11.4, K07B1.8, nob-1, C13A2.4, lin-48,
W04C9.4, fbxb-55, C17H12.6, Y116A8C.19, C05G5.3, C45G3.4, hil-1, C34H4.5, par-4, inpp-1, age-1, srh-228, elp-1, T22A3.6, ZK697.14, M199.7, C18D11.9, F44D12.8, K10B4.1, ins-36, dhs-3, lnp-1, F59E11.7, top-1, C23H3.9,
T23E1.1, C34H4.1, cyb-2.1, sel-1, rme-2, cpd-1, ubc-17, Y50D7A.10, clec-83, pmp-2, Y20F4.8, ets-4, C06H5.14, Y49E10.27, attf-2, K08B5.2, pqn-29, C54A12.3, Y49A3A.4, hrg-10, srx-35, K03B4.8, C45H4.14, W03F9.1, M04F3.5,
Y37E11B.9, C15B12.1, T01H3.5, rnf-1, lido-6, ttc-36, bet-2, ceh-16, F55G1.6, rsks-1, abu-7, nspd-8, shc-1, ferl-1, col-98, C29F7.3, C25E10.16, str-188, T01D3.6, T07E3.3, Y71G12B.35, R13D7.2, srh-272, K07C5.3, rbm-25,
ugt-21, F26A1.3, irld-62, C02G6.3, seld-1, ugt-30, unc-69, fbxc-14, sri-30, ZK1067.3, exp-1, Y75D11A.1, eya-1, C31H5.1, abts-2, F22F4.4, mpdu-1, Y47H10A.2, srz-13, ugt-58, aatf-1, iffb-1, nlp-23, Y51H4A.5, ule-4,
srh-39, gem-1, sre-41, daf-4, M117.3, pabp-2, T26E3.8, srw-17, pacl-1, glr-6, ttr-14, slc-25A18.2, srh-192, ZC21.8, C14C6.7, snr-6, C10A4.1, C08B6.11, F46B3.9, gtnt-14, bar-1, chil-26, lmd-4, mpst-7, lin-59,
W05F2.4, C36B7.3, nep-19, slc-17.1, T23E1.3, str-171, kin-2, srab-3, npr-30, ncap-1, aff-1, klp-12, C07E3.10, lgc-37, K09C4.2, srg-54, K04C1.2, F26D2.15, elpc-4, amx-2, abu-3, rpb-2, clpr-4, frpr-8, Y49F6B.6,
eftu-2, kola-4, F56D6.14, npp-23, ZC190.9, Y45G5AM.6, his-66, mina-1, F22D6.15, R119.5, F21C10.13, fbxa-161, gtf-2E1, ipgm-1, col-110, F47B7.3, fkb-7, F44E7.4, clpr-3, Y49E10.25, srsy-1, C31E10.4, col-113, hecd-1, Y48G9A.7,
R10E8.5, T23D5.3, M01F1.8, T10B11.5, rsa-1, acr-18, 21ur-11728, sulp-5, K08E4.2, tbc-2, F26B1.5, avr-14, C11E4.7, cyp-33C3, fbxc-9, R02E4.1, F56G4.7, ZK673.6, C25E10.12, srz-103, stip-1, epi-1, E02H9.2, ZK899.6, clec-255,
puf-7, nssp-44, R05G6.4, fbxa-156, ZK353.2, spe-46, Y59A8B.12, pop-1, ZK666.15, ZK822.1, wrt-6, mrps-33, unc-37, srh-31, C34E11.7, gmeb-2, bath-25, T14G12.11, ztf-1, gpc-2, nhr-32, nrde-4, col-10, eak-4, F13E9.11,
cyb-1, R13A1.10, taf-7.2, F54C1.8, attf-4, luc-7L3, snu-23, spp-6, Y105E8B.9, C11H1.5, F46H5.2, cox-7C, Y38E10A.17, pat-12, dnj-11, F14H12.17, C16A11.4, srd-12, rpl-11.1, rha-2, Y41E3.19, C34G6.3, arrd-15, ZC239.13, W03D8.11,
scl-1, nmad-1, F45H10.2, deg-3, pals-30, ZC190.2, T03F6.3, C15C8.4, scc-1, R05D3.5, ceh-79, clec-156, slo-1, Y39G10AL.1, srx-47, edc-4, Y54G11A.1, T15H9.4, C49F5.8, unc-103, srx-65, syx-4, dys-1, xbx-1, xrep-4,
vem-1, txdc-12.2, ins-3, Y53G8AM.7, nssp-64, sri-20, gst-34, ZK354.8, srh-145, T28F4.3, lgc-39, T08D2.5, rars-1, R05H5.3, F53H1.4, rps-14, atn-1, F02E9.1, arl-6, F46F5.15, C30G7.4, lat-2, drag-1, str-44, F28F9.2,
hex-1, taf-8, asm-1, F16G10.10, F37H8.2, ptd-2, best-26, fbxb-78, str-158, gst-38, clec-140, sdz-18, xpf-1, zip-6, D2030.8, atf-6, arrd-16, Y71A12B.12, C25E10.5, sur-2, nas-38, C06A1.6, F27B3.6, F35E8.7, grl-19,
F44A2.5, F30A10.11, T04H1.5, F35G12.12, F58F6.5, par-6, rft-2, R160.2, C53D6.6, str-206, glb-16, col-35, ndua-7, dhs-29, F54F12.2, Y12A6A.1, mrpl-10, sqv-8, bcmo-2, B0238.13, K12H6.9, K07H8.8, ZK652.8, srr-8, Y41C4A.17,
F32H5.1, ZK512.4, sem-4, mans-2, vps-13D, cyp-25A1, F43C11.6, JC8.16, dao-5, R193.2, C53D6.11, K06H6.1, nprl-3, Y18D10A.23, T28A11.18, gcy-5, fbxa-102, algn-2, pbs-1, F54B3.4, Y45G12C.6, atgp-1, Y22F5A.11, ZK856.4, ceh-30,
clec-217, sftb-1, hsp-16.48, Y66D12A.10, nhr-122, B0205.8, eps-8, bgal-2, T28A11.13, arx-3, sre-26, srh-18, C10A4.7, srh-73, try-6, math-29, Y32B12C.1, F11E6.8, ptp-8, cest-19, sec-23, gcy-28, nhr-109, fhip-1, C05C10.5,
T16A1.4, sorf-2, rpb-12, odr-8, W09C2.10, ethe-1, Y40C7B.4, C18H2.2, C50D2.7, C56G7.2, fipr-18, Y47D3A.13, oac-20, pgp-5, srt-42, pnpt-1, C50H2.5, str-224, lgl-1, K09C4.4, str-156, dmsr-15, fbxb-67, gly-18, spig-16,
gana-1, C26B2.8, hlb-1, F45D11.16, rsbp-1, oac-8, Y38E10A.20, tbc-20, rplp-1, aph-2, ddn-3, T28A8.5, epg-5, F28A10.10, kap-1, F02D8.9, nhx-2, EGAP5.1, hira-1, ZC317.2, Y73B3A.16, unc-93, ppcd-1, K01G12.3, dop-4,
R11D1.3, str-66, srz-66, F14D7.8, T26H5.9, ascc-1, C50F7.5, swsn-6, gst-21, F09E10.1, tbx-42, cld-1, ins-5, F57G8.7, F21D9.1, C47E12.2, F54B11.11, F55G11.7, T05H10.8, ncx-3, tmbi-4, C49A9.5, B0393.8, fnta-1, F46C5.9,
gcy-29, zip-12, pitr-1, F56A4.2, pqn-27, nova-1, Y43F8C.17, flp-19, clec-128, mnk-1, F35D11.3, txt-8, Y39G8B.7, Y51H4A.21, fbxc-11, srlf-5, skr-5, Y71H2AM.25, F26F2.4, T06E6.10, Y62E10A.13, srh-148, best-19, R04A9.1, Y59H11AR.3,
F17C11.4, egl-26, flp-6, F46A8.11, Y17D7C.6, R08E3.2, nhr-103, sqrd-1, pigo-1, eakr-1, nhr-285, srz-95, F53G2.8, Y47G6A.18, swsn-4, ttll-9, F29G6.1, ceh-1, E04F6.15, nhr-149, npr-12, F28B4.4, abu-13, dgtr-1, F25H2.3,
T23E1.2, vsra-1, fbxa-176, T22F3.8, F58G1.8, Y32G9A.2, clec-172, fbxa-73, clc-30, F07E5.5, F15H10.9, git-1, sas-1, mrps-2, Y75B8A.8, nhr-38, Y71A12B.25, ZK512.1, F45G2.9, fbxa-153, T23F6.2, E04F6.12, cisd-3.1, K06H7.1, F47F2.3,
ttbk-2.1, fzy-1, nep-12, Y43F8B.19, F10E9.10, irld-35, sre-39, T28D9.12, amdh-1, F23G4.1, Y6B3B.7, srh-171, srt-50, spe-27, bgnt-1.1, K07A12.1, fask-1, thoc-3, ZC434.9, zig-1, T28F3.5, F44G4.5, E02D9.1, pqe-1, F21D9.2,
C28D4.4, H01G02.3, T05C1.2, osm-6, ttc-1, M176.5, F14F3.5, T19C3.6, moc-5, wht-3, cyy-1, fbxb-117, D1054.10, F53F4.12, nlp-50, sre-24, ptr-15, nspa-3, skr-18, Y53F4B.23, grl-8, T19B10.2, VC5.2, magi-1, K08A2.2,
Y69A2AR.22, R01E6.7, hgap-2, ZC262.1, M01B2.8, atg-4.2, clec-112, T10G3.4, R05G9.1, end-1, C35E7.7, T05H4.15, M195.2, him-10, srh-141, clec-60, pigl-1, T25D1.2, F48C1.9, sod-3, F56F11.1, F19C7.3, Y77E11A.3, F39E9.1, T09E11.6,
C18B12.4, srh-3, fozi-1, R12C12.5, eif-2D, saeg-1, srsx-2, W02D9.8, M03F8.7, R07B7.9, T06A10.106, chil-5, Y44A6D.1, F25E5.16, djr-1.2, che-3, F08G2.5, poml-2, Y116A8C.49, nssp-82, morc-1, Y46H3A.4, usp-39, Y51H7BR.8, C25F9.13,
F56H9.8, dhs-4, fahd-1, znf-598, nhr-138, fbxa-179, F19C7.2, K08E4.4, T23E7.2, B0416.7, T07A5.1, sucl-2, acox-1.6, lin-5, W02H5.1, D1005.5, C47F8.5, nhr-260, K12B6.9, fbxa-214, F28F5.6, T22B7.3, clec-189, cutl-19, his-58,
abf-3, rps-27A, F11A5.17, str-69, F16G10.11, sri-6, Y37A1A.4, phf-10, ztf-2, cye-1, F01E11.17, F35D2.2, ttr-55, W06E11.1, rhr-1, twk-3, R07B7.2, Y51A2D.8, znf-622, ZK1067.4, F52G3.1, fbxa-125, K09F6.5, dsl-7, acs-17,
C24G6.8, trx-5, C15H9.11, klo-2, F14D2.5, riok-3, Y53C10A.6, C01B7.5, math-1, sec-6, srh-132, F16C3.1, T24D5.6, rsy-1, lin-46, F32D1.3, let-268, Y51H7BR.4, pnp-1, T07F12.1, set-8, Y37E11B.7, ZK1320.9, T24A6.1, dct-12,
cal-4, timm-17B.1, fbxa-21, F40G9.14, F28C6.8, nfm-1, T01G6.10, srxa-12, C17F4.12, M02F4.3, gpr-2, T04F3.1, klc-1, pes-4, pugs-10, sahd-1, T15B12.1, cdc-73, sra-22, Y92H12BM.1, sec-31, clec-191, nhr-65, F26H11.4, rgs-4,
W06D11.3, srd-56, tbc-13, aat-6, uaf-1, clp-8, srbc-19, ttr-15, Y58A7A.2, msd-4, B0524.4, hint-1, C06B3.6, madd-2, C37A5.6, clec-132, T22D1.2, F32A11.1, Y7A5A.3, R04B5.5, hum-8, F59E12.8, K10B3.5, M04D8.7, T06F4.3,
clec-69, C16B8.2, F21H12.3, Y62E10A.20, efn-4, C36B1.14, srz-99, ZK563.2, mam-6, swt-1, era-1, fut-1, 21ur-4153, F57B9.8, acs-15, tbx-30, F40G9.8, W02A2.8, glb-4, mltn-13, Y51A2B.2, C56E10.3, str-246, T07E3.2, die-1,
21ur-15540, gid-1, C16C10.13, F57G12.2, elpc-1, elo-6, Y50E8A.11, C27D6.1, chat-1, nhr-116, rga-5, oig-4, C51E3.6, srbc-60, Y4C6A.3, T21C9.11, F07G11.2, rps-15A, btb-21, nid-1, F31D5.2, F53A2.11, lips-17, sto-2, rpl-23A.1,
F27B3.5, srh-276, Y57A10A.13, math-33, asp-19, F08A8.5, T27E7.4, nssp-62, K01A6.7, ZC487.2, unc-130, nhr-273, C34C6.10, Y7A5A.6, acs-7, F56A4.6, wdr-20, Y106G6G.6, madf-2, F28H6.4, B0464.9, arch-1, pcs-1, vha-19, aip-1,
dot-1.4, hot-9, F18E9.1, smg-2, C27F2.6, B0304.2, gldi-8, kin-31, unc-16, C14C6.5, mua-3, F47G3.4, mcp-1, F20A1.8, dsl-5, C30G4.5, atat-2, R12C12.6, B0041.8, F28B1.5, fkh-9, W09C5.1, C32H11.11, clec-95, nhr-249,
zip-4, msp-56, B0244.10, poml-1, hadb-1, rsu-1, cdh-1, mtk-1, nas-5, dna-2, T15D6.1, C03B1.1, F27B3.7, wdr-60, ZK673.2, F13A7.14, Y39A1A.3, C24H11.1, srsx-32, F59G1.4, R09F10.1, C18F10.9, T02E1.7, ptr-5, gsox-1,
F16A11.1, ugt-60, tpp-2, fbxc-4, clec-204, F36G9.3, Y6B3B.3, str-37, algn-5, B0228.6, Y73F8A.26, mig-14, nhr-161, M03B6.5, C49A9.2, F14B6.6, srt-40, Y43F8B.25, far-8, dig-1, rga-1, mrps-15, sms-3, math-43, F57G12.1,
B0334.10, clp-7, pab-1, T28A8.8, tag-275, pid-1, F53A2.9, sri-32, clc-2, Y54F10BM.9, Y22D7AL.4, F28H7.2, F23F12.3, rskn-2, C29E4.14, clec-264, clec-211, ZK686.1, T23B3.1, rde-1, skr-8, str-111, R05G6.9, pdi-3, R11A8.1,
gcn-1, nefr-1, gpcp-2, nhr-91, F58A6.1, col-177, cya-1, pqn-25, fbxb-70, str-182, Y92H12A.5, K07A1.1, rig-1, F59C6.12, pugs-4, sel-7, bath-27, F10G7.10, C14C11.4, T05A7.3, Y42A5A.1, tbb-4, srw-26, K08D10.9, F15E6.6,
C50F4.1, srz-42, exc-13, sru-4, F19G12.4, Y73C8C.4, srw-41, R07C3.13, F07G6.3, srab-20, pct-1, Y22D7AL.1, shw-1, trm-2A, T04F8.2, Y43F8B.9, apa-2, K07A12.5, K07F5.7, Y106G6D.1, bbs-8, dct-8, zipt-7.1, pyk-1, T01D3.3,
C47F8.3, Y65A5A.2, C32H11.3, T12G3.6, glh-3, K07F5.16, his-73, F13H10.9, pbs-7, F25A2.1, F13H10.5, C16C8.20, T12A7.10, Y60C6A.1, Y72A10A.1, Y40C5A.4, memi-1, str-260, C17G10.1, lsy-13, C56C10.6, F53E4.1, pap-3, srsx-21, gst-41,
F46H5.3, F09E5.8, M04B2.4, acr-3, Y105E8A.29, nhr-234, T28H10.1, depd-5, ugt-67, flp-13, D2024.4, str-77, srbc-9, Y17G9B.8, srx-18, dylt-1, tax-2, gap-2, H10D18.6, F44D12.19, clc-25, C01C4.2, sur-7, F56D2.5, Y37B11A.3,
swt-3, F42A6.2, hsp-60, fbxb-20, T07H3.10, nhr-288, ekl-4, K09C8.7, linc-4, C35D10.10, nssp-85, C54D1.7, Y51A2D.18, srg-11, ZK632.11, F15B9.10, Y76G2A.2, ceh-57, dgn-1, C45G9.8, alh-13, mys-2, ZK1307.1, rabr-4, taf-3,
rec-1, C47E12.14, F32B5.2, F42G2.7, tir-1, H10E21.1, nlp-119, fbxa-45, T25F10.3, frk-1, T28C12.2, fbxa-167, F14F8.8, T09A5.15, spp-14, T05B9.2, cank-26, C15H9.5, mrpl-17, dnj-30, F32A7.8, C31H2.4, Y59E9AR.1, tag-115, B0511.12,
C48B4.11, dhs-16, nmur-2, nhr-156, F09E10.5, T16G12.6, M01B2.12, del-3, C33E10.8, C45B11.5, T05F1.11, efn-2, F46F5.5, grl-1, sre-12, hpo-7, sre-33, F26G1.1, mrg-1, W04E12.3, glf-1, F46G11.4, rgs-8.1, pgm-1, T13A10.1,
W03D8.5, bre-3, rol-6, pap-2, cln-3.1, xpc-1, T24H7.8, bbs-4, R10F2.6, F27D4.6, apr-1, Y50E8A.1, E04F6.4, E_BE45912.2, W10G11.17, ZK1240.9, srv-28, dip-2, trpa-2, F28C1.3, math-39, nucb-1, nhr-3, F40E3.3, bath-1,
Y40H7A.3, Y116A8A.4, szy-5, gst-15, lipl-4, Y55D5A.1, txt-12, W08F4.7, Y97E10AR.2, Y65B4BL.7, F56C3.1, fkb-2, cutl-21, nsph-1.1, F28B12.6, nstp-4, F59B2.14, F25E2.2, F55D12.5, srh-42, bcmo-1, clec-12, col-83, rep-1, sdz-33,
R07A4.3, srp-5, T13F2.2, T25G12.1, col-99, pgap-2, taap-1, C18H9.1, cest-34, C49A9.4, ssna-1, kvs-2, rps-16, eif-3.E, Y69A2AR.24, eor-2, B0391.14, ZK1193.4, pnc-1, fbxa-6, F55G11.1, nhr-208, T25B9.1, his-57, ZK637.14,
sqr-1, F37C4.4, F43C11.7, dyf-11, eif-3.C, fbxa-61, edc-3, F58A6.9, lpd-3, clec-62, K08D8.11, Y25C1A.14, W06D12.6, hgo-1, fbxa-158, ddl-1, F30H5.5, prmn-1, nduv-3, chtl-1, C44H9.6, Y38H8A.7, pgap-3, cyp-14A1, ubq-2,
xpa-1, R11D1.7, msp-77, clec-173, M03C11.3, sptl-1, stdh-1, mrpl-19, rnp-8, sri-16, oac-31, C25E10.13, srab-14, B0393.4, ZC21.10, Y57E12AL.1, flr-4, F38A1.9, clec-70, pcp-4, H12I13.6, C41G11.1, crn-6, R12C12.10, gtf-2H3,
EEED8.4, rpl-37.1, str-56, R02D3.8, dpy-18, C08F11.3, Y37F4.4, ero-1, best-23, nhr-184, scl-27, F37C4.7, mltn-5, irld-6, Y39A1A.2, ctsa-4.2, ptrn-1, nhr-70, T06F4.1, fbxb-87, nhr-195, nhr-270, zhit-2, F20D6.12, srx-60,
Y54E10BR.2, gap-3, C34C6.2, B0294.3, F59A6.4, C23H4.6, F25D1.3, T25B6.3, F49H6.5, B0336.13, col-158, cogc-1, F40F8.1, Y71F9AM.8, C13A2.7, C09G1.2, drn-1, D1086.19, Y52B11A.8, gst-6, C55A1.6, idpp-1, C05E4.12, lgc-44, nspa-9,
klp-17, C34B2.9, ule-2, T24D5.5, ugt-47, duo-3, dbd-9, flp-27, F22E5.13, hlh-31, K09C4.6, C24A11.1, tbc-19, del-5, srz-20, T19C3.4, R09E10.5, C17F4.3, F42C5.3, srx-128, sid-2, fbxc-2, ogdh-1, E04D5.4, tsp-1,
W05H5.2, sru-21, T20D4.16, C01G8.1, T25E12.6, amx-1, pgp-7, mrpl-51, tbce-1, ZK813.6, ztf-15, K03H9.1, dpff-1, sec-8, arl-3, his-22, F09D12.2, lin-44, C18D11.3, sec-5, F21F3.2, cpz-2, swan-2, zipt-15, snf-5,
Y54E2A.5, M176.10, irld-41, mtpn-1, srd-53, arv-1, F55C9.5, lgc-21, cpar-1, suco-1, sulp-2, ift-74, pals-3, snt-4, C09E8.1, Y57G11C.38, T22B3.3, C40H5.2, rgr-1, K07F5.17, R144.19, T05A8.2, srbc-34, ZK637.15, exc-6,
F40G12.9, Y22D7AR.14, romo-1, pgp-1, C10G11.6, sars-2, ptp-3, wdr-4, dnj-27, Y51B9A.6, emc-3, C03B1.9, F49E11.2, mafr-1, unc-54, cror-1, sru-47, nhr-192, F49H6.12, C06E2.9, M05B5.1, Y104H12D.2, irld-13, spe-45, ZK688.11,
W02G9.4, C31H2.14, C18H9.6, R09E10.2, daf-31, ptp-5.3, srh-17, K02E11.6, srh-193, T28A11.4, eral-1, srg-42, C04F12.6, H32C10.1, F53G12.9, nrps-1, cids-2, C55A6.1, K02E2.8, F29B9.12, srt-22, Y97E10AR.4, K08B12.3, srg-9, F54A3.2,
T20F7.5, T23D8.3, srd-69, M142.8, selt-1.1, T26C5.3, C48B4.3, mlc-3, baf-1, C46H3.2, str-144, ZK546.5, C01A2.2, F15H10.5, Y73F8A.20, sax-1, ZC84.6, decr-1.2, T08G5.9, frpr-9, C02F4.5, mab-10, miga-1, dpf-5, C45B11.9,
C25F6.6, T22B2.1, cest-2.2, F23F1.10, his-52, srx-135, nhr-139, ceh-49, glc-1, cyp-13A1, T20G5.8, lgc-16, Y54E10A.13, srw-21, abhd-3.2, znf-706, Y22D7AR.3, sru-27, Y113G7C.1, mnr-1, C25D7.5, T05B4.12, scl-3, fbxa-29, pgp-12,
mtx-1, osm-1, atg-10, madf-6, pho-9, mps-4, C27F2.10, F36F2.1, R07E4.3, chil-8, F32A5.8, lin-28, T27E4.1, scl-5, Y73F8A.35, ZK622.4, Y60A9.1, ptr-2, abt-4, clec-41, hot-4, octr-1, tres-1, K08C7.1, mif-1,
gei-14, T07A5.7, F02D8.1, DY3.8, acdh-1, unc-9, col-141, F53B1.2, nep-15, F54B3.2, C07D10.6, B0285.3, cdr-3, F36H12.9, skr-1, Y40B10A.4, Y41C4A.7, nte-1, D1081.6, F57B9.1, F43E2.9, vab-9, F46A8.5, T19C3.5, ubh-4,
T19B4.5, ttc-4, T22F3.2, srr-6, D1081.11, nmr-1, cca-1, srz-10, mpk-2, frm-4, T06G6.6, cogc-4, lelo-4, cup-2, C04H5.1, EGAP9.4, T02G5.14, W02D7.4, F33D4.4, srt-55, sri-51, K10D6.4, gcst-1, hpo-28, C08F11.1,
C17E4.19, M01E5.2, srlf-33, F58E2.3, ccm-2, eif-3.G, fbxa-103, ZK185.3, sld-5, pqn-73, T26F2.1, ZC15.3, dbd-4, spex-3, fem-3, F21G4.3, med-1, M01G12.14, nhr-37, F36H12.3, cpt-5, nlp-58, zipt-2.4, Y59A8B.24, F20D6.10,
ptps-1, mks-2, usp-48, C31B8.9, F14E5.2, stau-1, sym-3, C43H6.6, srx-73, dkf-2, sam-4, clec-108, ubxn-1, K08D8.6, degl-2, lgc-41, lmd-2, ddl-3, C16C8.4, cyp-33D1, C47B2.2, eas-1, F07E5.8, lgc-27, lgc-19,
T05H4.3, Y75B8A.44, Y55B1AL.1, marb-1, uroc-1, tag-123, F56B6.6, C13F10.5, R11.3, hpo-12, hot-5, T11F9.1, simr-1, gpa-5, acl-11, hasp-2, tif-1A, sdz-26, egl-18, drd-1, npp-20, cyp-13A3, F10D7.4, hpo-27, ntl-9,
col-174, aman-2, lat-1, mab-7, sgca-1, ZC443.7, B0507.2, dpy-31, F56C9.6, kynu-1, B0410.1, T03F6.6, srj-45, rhr-2, Y45G5AM.3, vep-2, C15B12.8, col-2, rle-1, Y43B11AL.1, F52C6.3, Y73B3A.7, C03B1.7, Y55F3C.9, vha-17,
F49E2.2, sto-1, ears-2, F09G8.10, Y19D10A.8, T08D10.5, F55F8.8, T04A6.3, srh-34, F54C8.6, gmeb-3, ZK218.5, T10D4.1, sru-15, F39F10.3, dpy-6, F48D6.4, srw-100, srw-73, clh-6, srbc-75, srh-250, C13C4.8, F53C11.1, srt-11,
srh-15, nhr-159, W09B7.3, F10E7.6, mfsd-8.1, tag-120, C54E10.1, B0564.2, F35F10.13, T16D1.1, haf-6, Y38E10A.24, W03D8.2, H04D03.2, srw-48, str-46, C16C8.8, C54E10.8, ZK973.9, trpp-1, srz-75, frm-1, elf-1, znf-207, srd-64,
Y65B4A.2, txt-4, F49H6.15, col-13, F22E5.9, syf-1, msh-5, lin-7, folt-3, dmsr-4, idha-1, ceh-37, Y55F3BR.11, elpc-2, ZK177.2, srx-82, pis-1, jmjd-5, txdc-17, otpl-5, bgnt-1.7, msh-2, F56C9.3, dpy-2, F08H9.2,
Y48C3A.20, F59A6.11, ZK688.1, R53.8, B0507.9, aakg-3, chil-10, C08H9.15, enpp-1, Y48A5A.3, srx-33, attf-3, F47G9.6, cdf-2, T22D1.6, Y116A8C.44, eakr-3, pssy-1, paxt-1, ints-13, F53F4.4, nssp-30, C33D3.4, T10B11.8, srw-144,
Y71F9B.14, dolk-1, paml-1, pfkb-1.2, F56D2.8, F21A3.11, arrd-7, taf-10, trap-1, Y92H12BR.4, R11H6.2, R12C12.8, memb-2, mms-19, C04F5.8, try-13, spe-9, Y57A10C.11, cdr-2, syx-6, sir-2.2, F19C6.3, F41E6.8, srx-26, acs-24,
hecw-1, F23B12.1, str-84, gsp-1, shc-3, Y97E10AR.3, fncm-1, cgt-2, bath-19, wago-4, sre-35, C24A11.5, C44H4.6, Y32B12A.4, Y53G8B.1, Y43F8B.24, col-162, ZC178.2, ugt-22, let-754, srx-10, clec-266, tsp-21, Y34B4A.7, srh-173,
Y79H2A.3, pxmp-4, C35B1.8, ZC196.9, ZK632.4, lit-1, R07E4.5, mrpl-38, tipn-1, prx-1, srlf-6, twk-34, sftb-6, srz-25, unc-94, Y48G8AL.7, tra-1, clec-193, T27A1.3, F49F1.11, sdz-27, vps-53, mrps-31, Y102A5C.4, cyp-35A5,
rom-1, fipr-1, gpa-6, gsp-3, trp-1, pycr-4, gtnt-8, lfe-2, mom-5, R06F6.12, Y38E10A.28, sup-46, trpp-5, C49A1.10, str-222, pnk-4, nstp-1, pugs-11, rgs-8.2, idpp-10, ZC328.5, ints-1, K02E11.5, T06D8.2, fbxc-3,
math-30, gst-4, ZC416.2, C56G3.2, iglr-3, str-209, T09A5.14, F55G11.2, snrp-40.2, C27A2.7, erd-2.1, prp-9, col-151, Y48G9A.12, K07A12.8, upb-1, C54G4.5, F55G11.8, nssp-83, F28B1.9, F19C6.5, C15H9.4, Y57A10B.6, 21ur-12634, T19H5.7,
mdt-1.2, Y38E10A.2, srtx-1, K08B4.5, K11H12.4, acbp-3, B0432.8, F54D12.8, F58F12.1, bath-46, idpp-4, T05F1.2, T12C9.7, dapk-1, txdc-9, R10D12.15, ZC262.4, T26E4.2, R11G1.7, srz-47, nhr-132, srz-64, nhr-187, snf-2, K03B8.6,
clec-190, C50E3.9, F47B3.3, srh-237, dct-10, eri-7, F57C2.4, sre-52, C17F3.1, puf-9, pus-1, B0024.3, mfb-1, gtnt-53, pkc-2, C06C6.6, F47E1.5, fbxb-39, F52B5.2, C26B9.2, Y37D8A.6, T19D12.9, msp-36, dpy-14, clec-205
